Organism: Homo sapiens
Source: miEAA, GO Annotations mature

microRNAs (1):
hsa-miR-21-5p

microRNA set: blood vessel development (GO:0001568)
